Organism: Mus musculus
Source: Enrichr library MGI Mammalian Phenotype 2017
Set type: genes associated with a phenotype

Genes (60):
Adgrl1, Ambp, Anxa4, Cacna1a, Cadps2, Cdh23, Chd7, Cort, Crebrf, Cspg5, Ctnna2, Ddc, Dlg4, Edaradd, Epha4, Esr1, Fign, Fosb, Foxb1, Gabra1, Gabrd, Glrb, Gnal, Grin1, Grm1,
Hoxb2, Ing1, Inhbb, Irs4, Kcnj6, Khdrbs1, Lgi4, Mbd2, Mcoln3, Mest, Mgat5, Mgat2, Nags, Nek8, Nmbr, Npas3, Nr2e1, Nsdhl, Oca2, Oxtr, Pcdh15, Mbp, Prlr, Rims1, Rims2,
Rora, Shank1, Slc12a2, Slc35c1, Slc6a3, Spta1, Tnfsf11, Tph2, Whrn, Xrcc5

Gene list: MP:0001386 abnormal maternal nurturing
